Organism: Homo sapiens
Source: miEAA, GO Annotations indirect mature

microRNAs (28):
- hsa-miR-128-3p
- hsa-miR-16-5p
- hsa-miR-17-3p
- hsa-miR-196a-5p
- hsa-miR-23b-5p
- hsa-miR-3190-3p
- hsa-miR-3190-5p
- hsa-miR-342-3p
- hsa-miR-3529-5p
- hsa-miR-379-5p
- hsa-miR-3915
- hsa-miR-3926
- hsa-miR-3927-3p
- hsa-miR-3928-3p
- hsa-miR-433-5p
- hsa-miR-4476
- hsa-miR-4524b-3p
- hsa-miR-4690-3p
- hsa-miR-484
- hsa-miR-548s
- hsa-miR-5685
- hsa-miR-6771-3p
- hsa-miR-6831-5p
- hsa-miR-6849-3p
- hsa-miR-6856-3p
- hsa-miR-6876-5p
- hsa-miR-92a-3p
- hsa-miR-93-3p

microRNA set: 4-hydroxyproline catabolic process (GO:0019470)
